Organism: Mus musculus
Source: miEAA, miRPathDB GO Biological process mature

microRNAs (19):
mmu-miR-378a-3p mmu-miR-1968-5p mmu-miR-3058-5p mmu-miR-291a-5p mmu-miR-493-3p mmu-miR-486b-5p mmu-miR-335-5p mmu-miR-328-3p mmu-miR-1224-5p mmu-miR-291b-5p mmu-miR-673-3p mmu-miR-486a-5p mmu-miR-3077-3p mmu-miR-331-3p mmu-miR-5133 mmu-miR-409-3p mmu-miR-1960 mmu-miR-3074-1-3p mmu-miR-3475-3p

microRNA set: leukocyte mediated cytotoxicity
